Spondyloenchondrodysplasia
Rattus norvegicus, Rat Genome Database disease ontology annotations

Identifier: DOID:9007945
Synonyms: Spondyloenchondromatosis; Spondylometaphyseal dysplasia with enchondromatous changes
Parent terms: is a spondylometaphyseal dysplasia; is a autoimmune disease
Evidence codes: ISO sequence orthology

Genes annotated directly (1):
- Acp5 (acid phosphatase 5, tartrate resistant): ISO from CTD PMID:21217752
